Organism: Sus scrofa
Source: Gene Ontology annotations
Aspect: biological process
Evidence codes: IEA electronic annotation

Genes annotated directly (1):
- SPRY2 (sprouty RTK signaling antagonist 2): involved in, IEA

Further genes annotated to more specific terms (70):
ACP4, APOE, ARHGAP24, ARPIN, BCL11A, CCP110, CDK10, CDKL3, CEP97, CIB1, DIP2B, DPYSL5, DRAXIN, EFNA1, EFNB2, EPHA4, EPHA7, EVL, FIGNL2, FYN, GAK, GDI2, GFI1, GORASP1, HRG,
INPP5F, KANK1, KATNIP, KIAA0319, KIF24, KREMEN1, LIMA1, LIMK2, LOC100511379, LRP4, LUZP1, MAG, MAP2, MARCHF7, MPHOSPH9, MT3, MYLIP, NEU4, NLGN1, ODF2L, RAP1GAP, RAPGEF2, RTN4, RTN4R, RTN4RL2,
SEMA3A, SEMA3G, SLIT2, SNAPIN, SPOCK1, STAP1, STMN2, TACSTD2, TBC1D30, TBC1D7, TESK1, TRIM32, TSKU, ULK1, ULK2, WDR44, WNT3A, YAP1, ZNF296, ZNF365

GO term: negative regulation of cell projection organization
Any process that stops, prevents, or reduces the frequency, rate or extent of a process involved in the formation, arrangement of constituent parts, or disassembly of cell projections.
Identifier: GO:0031345
Synonyms: down regulation of cell projection organization; down-regulation of cell projection organization; downregulation of cell projection organization; negative regulation of cell projection organisation
Parent terms: is a regulation of cell projection organization; is a negative regulation of cellular component organization
Regulates: negatively regulates cell projection organization
Child terms with annotated genes: negative regulation of neuron projection development (41); negative regulation of dendrite morphogenesis (3); negative regulation of plasma membrane bounded cell projection assembly (26); negative regulation of lamellipodium organization (4); negative regulation of dendritic spine maintenance (1)
